Gene list: iss
Species: Homo sapiens
Database: Harmonizome dataset GeneRIF Biological Term Annotations
Set type: biological term
Association: gene-biological term associations from literature-supported statements describing functions of genes
Measurement: association by literature curation

Genes (12):
- ZNF148 (zinc finger protein 148)
- MGMT (O-6-methylguanine-DNA methyltransferase)
- IL10 (interleukin 10)
- CMTM5 (CKLF like MARVEL transmembrane domain containing 5)
- IGF1R (insulin like growth factor 1 receptor)
- CTNNB1 (catenin beta 1)
- SHOX (SHOX homeobox)
- MICA (MHC class I polypeptide-related sequence A)
- KLK3 (kallikrein related peptidase 3)
- SOCS3 (suppressor of cytokine signaling 3)
- IGF1 (insulin like growth factor 1)
- GHR (growth hormone receptor)
